Hereditary ataxia
Homo sapiens, Enrichr library Rare Diseases GeneRIF Gene Lists

Set type: genes associated with a disease
Resource: https://www.ncbi.nlm.nih.gov/gene/about-generif

Genes (105):
TSEN54 NFE2L2 ANP32A SLC52A2 RARS2 GRM1 LRRK2 PPARGC1A ATR TTPA CHEK2 PRKCG PALB2 H2AX APTX MT-ATP6 PLEKHG4 FMR1 CYP2U1 KCND3 TGM6 SPG11 PNKP DNMT1 EIF2B5
AFG3L2 HSPB1 MT-TK CCDC88C NOP56 TWNK PSEN1 SACS ELOVL5 CTCF PNPLA6 NBN GBA2 MT-TL1 ATXN8OS ELOVL4 TMEM240 FLVCR1 POLG KIF1C DDHD2 PDYN FXN GOSR2 TP53
OPA1 ITPR1 APOE ANO10 EXOSC3 CYP7B1 SYNE1 ISCU AR TARDBP ATXN10 TBP ATXN8 FGF14 BRCA1 SUMF1 ATM STUB1 MRE11 HSPA5 CACNA1G SPAST EIF2B2 CDKN2A CNTN4
SYT14 FTMT TDP1 KCNC3 ATXN7 PRKN NKX2-1 WWOX ATN1 KLHL1 SNX14 SPTBN2 ATXN3 BEAN1 CACNA1A ATXN2 ATXN1 MT-ND3 TTBK2 C9orf72 BRCA2 SIL1 HTT POLR3A MLC1
SETX BECN1 SPG7 PPP2R2B ATCAY
